Relations of Homo sapiens NIPAL1 in curated interaction databases, through Pathway Commons

NIPAL1 interacts with ABCB8 (BioGRID) [PMID 33961781]; AGPAT3 (BioGRID) [PMID 33961781]; AGPAT4 (BioGRID) [PMID 33961781]; ALG10 (BioGRID) [PMID 33961781]; ALG3 (BioGRID) [PMID 33961781]; ATP12A (BioGRID) [PMID 33961781]; ATP13A1 (BioGRID) [PMID 33961781]; ATP13A3 (BioGRID) [PMID 33961781]; ATP2B1 (BioGRID) [PMID 33961781]; ATP2B2 (BioGRID) [PMID 33961781]; ATP2B3 (BioGRID) [PMID 33961781]; ATP2B4 (BioGRID) [PMID 33961781]; ATP2C1 (BioGRID) [PMID 33961781]; ATP9A (BioGRID) [PMID 33961781]; B4GALT7 (BioGRID) [PMID 33961781]; BNIP1 (BioGRID) [PMID 33961781]; CCDC126 (BioGRID) [PMID 33961781]; CDS1 (BioGRID) [PMID 33961781]; CERS5 (BioGRID) [PMID 33961781]; CHSY1 (BioGRID) [PMID 33961781]; CLPTM1L (BioGRID) [PMID 33961781]; CXCR4 (BioGRID) [PMID 33961781]; DNAJC11 (BioGRID) [PMID 33961781]; ELOVL2 (BioGRID) [PMID 33961781]; ERMP1 (BioGRID) [PMID 33961781].
NIPAL1 interacts with ESYT2 (BioGRID) [PMID 33961781]; FAM241A (BioGRID) [PMID 33961781]; FAM3C (BioGRID) [PMID 33961781]; FAR2 (BioGRID) [PMID 33961781]; FITM2 (BioGRID) [PMID 33961781]; FKRP (BioGRID) [PMID 33961781]; FNDC3A (BioGRID) [PMID 33961781]; FUT8 (BioGRID) [PMID 33961781]; GAK (BioGRID) [PMID 33961781]; GALNT16 (BioGRID) [PMID 33961781]; GALNT2 (BioGRID) [PMID 33961781]; GHDC (BioGRID) [PMID 33961781]; GLB1L2 (BioGRID) [PMID 33961781]; GOLGA5 (BioGRID) [PMID 33961781]; GOSR2 (BioGRID) [PMID 33961781]; GPAT3 (BioGRID) [PMID 33961781]; GPR89A (BioGRID) [PMID 33961781]; GPR89B (BioGRID) [PMID 33961781]; GPRC5C (BioGRID) [PMID 33961781]; HACD2 (BioGRID) [PMID 33961781]; HMOX1 (BioGRID) [PMID 33961781]; JPH1 (BioGRID) [PMID 33961781]; KIAA2013 (BioGRID) [PMID 33961781]; LCLAT1 (BioGRID) [PMID 33961781]; LMBR1 (BioGRID) [PMID 33961781].
NIPAL1 interacts with LMBRD2 (BioGRID) [PMID 33961781]; LRP11 (BioGRID) [PMID 33961781]; MAN1A2 (BioGRID) [PMID 33961781]; MAN2A2 (BioGRID) [PMID 33961781]; MCL1 (BioGRID) [PMID 33961781]; MED29 (BioGRID) [PMID 33961781]; MFSD12 (BioGRID) [PMID 33961781]; MFSD5 (BioGRID) [PMID 33961781]; MFSD9 (BioGRID) [PMID 33961781]; MGAT5 (BioGRID) [PMID 33961781]; MRS2 (BioGRID) [PMID 33961781]; MT-ND4 (BioGRID) [PMID 33961781]; NAPA (BioGRID) [PMID 33961781]; NIPA2 (BioGRID) [PMID 33961781]; PARP16 (BioGRID) [PMID 33961781]; PGAP4 (BioGRID) [PMID 33961781]; PIGU (BioGRID) [PMID 33961781]; PM20D2 (BioGRID) [PMID 33961781]; POMGNT2 (BioGRID) [PMID 33961781]; PPM1L (BioGRID) [PMID 33961781]; PRXL2A (BioGRID) [PMID 33961781]; PTPN1 (BioGRID) [PMID 33961781]; PTPRD (BioGRID) [PMID 33961781]; PTRH2 (BioGRID) [PMID 33961781]; RAB5A (BioGRID) [PMID 33961781].
NIPAL1 interacts with RER1 (BioGRID) [PMID 33961781]; RFT1 (BioGRID) [PMID 33961781]; SCAMP2 (BioGRID) [PMID 33961781]; SCCPDH (BioGRID) [PMID 33961781]; SEC62 (BioGRID) [PMID 33961781]; SEC63 (BioGRID) [PMID 33961781]; SELENOT (BioGRID) [PMID 33961781]; SLC10A7 (BioGRID) [PMID 33961781]; SLC19A2 (BioGRID) [PMID 33961781]; SLC1A1 (BioGRID) [PMID 33961781]; SLC1A4 (BioGRID) [PMID 33961781]; SLC29A1 (BioGRID) [PMID 33961781]; SLC30A5 (BioGRID) [PMID 33961781]; SLC30A6 (BioGRID) [PMID 33961781]; SLC35F5 (BioGRID) [PMID 33961781]; SLC7A2 (BioGRID) [PMID 33961781]; SPPL2B (BioGRID) [PMID 33961781]; SPPL3 (BioGRID) [PMID 33961781]; SRPRA (BioGRID) [PMID 33961781]; ST7 (BioGRID) [PMID 33961781]; STARD3 (BioGRID) [PMID 33961781]; TBC1D23 (BioGRID) [PMID 33961781]; TLCD2 (BioGRID) [PMID 33961781]; TLCD4 (BioGRID) [PMID 33961781]; TMCO3 (BioGRID) [PMID 33961781].
NIPAL1 interacts with TMEM109 (BioGRID) [PMID 33961781]; TMEM143 (BioGRID) [PMID 33961781]; TMEM245 (BioGRID) [PMID 33961781]; TMEM38B (BioGRID) [PMID 33961781]; TP53I11 (BioGRID) [PMID 33961781]; TPCN1 (BioGRID) [PMID 33961781]; UBXN8 (BioGRID) [PMID 33961781]; VAMP3 (BioGRID) [PMID 33961781]; VAPA (BioGRID) [PMID 33961781]; VAPB (BioGRID) [PMID 33961781]; VPS13D (BioGRID) [PMID 33961781]; WDR75 (BioGRID) [PMID 33961781]; YIPF3 (BioGRID) [PMID 33961781]; ZFPL1 (BioGRID) [PMID 33961781].